microRNA set: positive regulation of organelle assembly
Species: Homo sapiens
Database: miEAA, miRPathDB GO Biological process mature

microRNAs (6):
hsa-miR-200b-3p, hsa-let-7b-5p, hsa-miR-221-3p, hsa-miR-6800-5p, hsa-miR-34a-5p, hsa-miR-135a-5p
